# protein-N-terminal amino-acid acetyltransferase activity

Organism: Canis lupus familiaris
Source: Gene Ontology annotations
Aspect: molecular function
Evidence codes: IBA biological aspect of ancestor; IEA electronic annotation

Catalysis of the reaction: acetyl-CoA + an N-terminal L-alpha-aminoacyl-[protein] = CoA + H+ + N-terminal Nalpha-acetyl-L-alpha-aminoacyl-[protein].

Genes annotated directly (3):
- A0A8I3NIK5: enables, IBA; IEA
- NAA20 (N-alpha-acetyltransferase 20, NatB catalytic subunit): enables, IBA; IEA
- NAA50 (N-alpha-acetyltransferase 50, NatE catalytic subunit): enables, IBA; IEA

Genes annotated directly: enables, IEA; IBA (4):
- NAA30 (N-alpha-acetyltransferase 30, NatC catalytic subunit)
- NAA11 (N-alpha-acetyltransferase 11, NatA catalytic subunit)
- NAA60 (N-alpha-acetyltransferase 60, NatF catalytic subunit)
- RENBP (renin binding protein)

Further genes annotated to more specific terms (2):
NAA40 NAT9

Identifier: GO:0004596
Synonyms: acetyl-CoA:peptide alpha-N-acetyltransferase activity; acetyl-CoA:peptide nalpha-acetyltransferase activity; nalpha-acetyltransferase activity; peptide alpha-N-acetyltransferase activity; protein N-terminal acetyltransferase activity
Parent terms: is a protein N-acetyltransferase activity
Child terms with annotated genes: protein N-terminal-methionine acetyltransferase activity (5); tubulin N-terminal-methionine acetyltransferase activity (1); protein N-terminal-serine acetyltransferase activity (3); protein-N-terminal-glutamate acetyltransferase activity (2)
